# Trafficking: vesicle targeting/fusion: SNARE

Organism: Caenorhabditis elegans
Source: WormCat

Genes (21):
- ykt-6 (synaptobrevin family protein)
- vamp-7 (V-SNARE coiled-coil homology domain-containing protein)
- snb-6 (V-SNARE coiled-coil homology domain-containing protein)
- syx-6 (Putative syntaxin 6)
- snb-5 (Synaptobrevin-like protein 5)
- nsf-1 (Vesicle-fusing ATPase)
- syx-4 (Putative syntaxin-4)
- uncp-18 (Syntaxin-binding protein 1)
- syx-18 (t-SNARE coiled-coil homology domain-containing protein)
- syx-16 (t-SNARE coiled-coil homology domain-containing protein)
- snb-2 (V-SNARE coiled-coil homology domain-containing protein)
- snb-7 (V-SNARE coiled-coil homology domain-containing protein)
- cpx-2 (ComPleXin (synaptic protein) homolog)
- syx-3 (Putative syntaxin-3)
- snpn-1 (SNAPIN protein homolog)
- snap-29 (Soluble NSF attachment protein 29)
- syx-17 (t-SNARE coiled-coil homology domain-containing protein)
- syx-7 (t-SNARE coiled-coil homology domain-containing protein)
- syx-5 (Putative syntaxin-5)
- syx-2 (Putative syntaxin-2)
- vamp-8 (V-SNARE coiled-coil homology domain-containing protein)
